GO term: biogenic amine metabolic process
Species: Mus musculus
Database: Gene Ontology annotations
Description: The chemical reactions and pathways occurring at the level of individual cells involving any of a group of naturally occurring, biologically active amines, such as norepinephrine, histamine, and serotonin, many of which act as neurotransmitters.
Identifier: GO:0006576
Synonyms: biogenic amine metabolism; cellular biogenic amine metabolic process
Parent terms: is a amine metabolic process
Child terms with annotated genes: histamine metabolic process (4); catecholamine metabolic process (44); polyamine metabolic process (21); biogenic amine biosynthetic process (33); phenylethylamine metabolic process (2)
Aspect: biological process
Evidence codes: IMP mutant phenotype

Genes annotated directly (1):
- Mecp2 (methyl CpG binding protein 2): acts upstream of or within, IMP PMID:15975715

Further genes annotated to more specific terms (70):
- Prkn (parkin RBR E3 ubiquitin protein ligase)
- Gch1 (GTP cyclohydrolase 1)
- Aoc1 (amine oxidase, copper-containing 1)
- Mdga1 (MAM domain containing glycosylphosphatidylinositol anchor 1)
- Oaz2 (ornithine decarboxylase antizyme 2)
- Grin2a (glutamate receptor, ionotropic, NMDA2A (epsilon 1))
- Hprt1 (hypoxanthine phosphoribosyltransferase 1)
- Myo5a (myosin VA)
- Kl (klotho)
- Th (tyrosine hydroxylase)
- Sat1 (spermidine/spermine N1-acetyl transferase 1)
- Dhps (deoxyhypusine synthase)
- Epas1 (endothelial PAS domain protein 1)
- Rtl4 (retrotransposon Gag like 4)
- Comt (catechol-O-methyltransferase)
- Drd2 (dopamine receptor D2)
- Maoa (monoamine oxidase A)
- Gata3 (GATA binding protein 3)
- Paox (polyamine oxidase (exo-N4-amino))
- Ednra (endothelin receptor type A)
- Nr4a2 (nuclear receptor subfamily 4, group A, member 2)
- Odc1 (ornithine decarboxylase, structural 1)
- Srm (spermidine synthase)
- Aoc1l3 (amine oxidase copper containing 1-like 3)
- Agtr1a (angiotensin II receptor, type 1a)
- Gnat2 (G protein subunit alpha transducin 2)
- Dbh (dopamine beta hydroxylase)
- Hdc (histidine decarboxylase)
- Tgfb2 (transforming growth factor, beta 2)
- Oaz3 (ornithine decarboxylase antizyme 3)
- Slc1a1 (solute carrier family 1 (neuronal/epithelial high affinity glutamate transporter, system Xag), member 1)
- Maob (monoamine oxidase B)
- Trh (thyrotropin releasing hormone)
- Tomt (transmembrane O-methyltransferase)
- Ldc1 (leucine decarboxylase 1)
- Snca (synuclein, alpha)
- Sncaip (synuclein, alpha interacting protein (synphilin))
- Sat2 (spermidine/spermine N1-acetyl transferase 2)
- Prg3 (proteoglycan 3)
- Dao (D-amino acid oxidase)
- Satl1 (spermidine/spermine N1-acetyl transferase-like 1)
- Smox (spermine oxidase)
- Sms (spermine synthase)
- Aoc1l2 (amine oxidase copper containing 1-like 2)
- Amd1 (S-adenosylmethionine decarboxylase 1)
- Gpr37 (G protein-coupled receptor 37)
- Insm1 (insulinoma-associated 1)
- Pnmt (phenylethanolamine-N-methyltransferase)
- Agtr2 (angiotensin II receptor, type 2)
- Slitrk1 (SLIT and NTRK-like family, member 1)
- Spr (sepiapterin reductase)
- Slc6a3 (solute carrier family 6 (neurotransmitter transporter, dopamine), member 3)
- Sncb (synuclein, beta)
- Ndufs4 (NADH:ubiquinone oxidoreductase core subunit S4)
- Oaz1 (ornithine decarboxylase antizyme 1)
- Npr1 (natriuretic peptide receptor 1)
- Cyp2d22 (cytochrome P450, family 2, subfamily d, polypeptide 22)
- Hand2 (heart and neural crest derivatives expressed 2)
- Azin1 (antizyme inhibitor 1)
- Ly6e (lymphocyte antigen 6 family member E)
- Rnf180 (ring finger protein 180)
- Atp7a (ATPase, copper transporting, alpha polypeptide)
- Azin2 (antizyme inhibitor 2)
- Aldh2 (aldehyde dehydrogenase 2, mitochondrial)
- Sult1a1 (sulfotransferase family 1A, phenol-preferring, member 1)
- Ddc (dopa decarboxylase)
- Amd2 (S-adenosylmethionine decarboxylase 2)
- Crhr2 (corticotropin releasing hormone receptor 2)
- Aoc1l1 (amine oxidase copper containing 1-like 1)
- Hnmt (histamine N-methyltransferase)
